# positive regulation of positive chemotaxis

Organism: Canis lupus familiaris
Source: Gene Ontology annotations
Aspect: biological process
Evidence codes: IEA electronic annotation; ISS sequence or structural similarity

Any process that activates or increases the frequency, rate or extent of the directed movement of a motile cell or organism towards a higher concentration in a concentration gradient of a specific chemical.

Genes annotated directly (4):
- F2RL1 (F2R like trypsin receptor 1): involved in, IEA
- CDH13 (cadherin 13): involved in, IEA
- NTRK3 (neurotrophic receptor tyrosine kinase 3): involved in, IEA
- VEGFA (vascular endothelial growth factor A): involved in, ISS

Further genes annotated to more specific terms (8):
VEGFB, IL16, CXCL8, PGF, SCG2, VEGFC, NTF3, VEGFD

Identifier: GO:0050927
Synonyms: up regulation of positive chemotaxis; up-regulation of positive chemotaxis; upregulation of positive chemotaxis
Parent terms: is a positive regulation of chemotaxis; is a regulation of positive chemotaxis
Regulates: positively regulates positive chemotaxis
Child terms with annotated genes: induction of positive chemotaxis (9)
